Organism: Xenopus laevis
Source: Xenbase phenotype annotations

Genes whose perturbation gives this phenotype (2):
- lbx1.L (ladybird homeobox 1 L homeolog): mRNA injection PMID:16339190
- lbx1.S (ladybird homeobox 1 S homeolog): mRNA injection PMID:16339190

Phenotype: increased size of the tail somite
An increase in the size of the tail somite.
Identifier: XPO:0103393
Synonyms: enlarged tail somite
